19695104-AF1-4
Homo sapiens, Harmonizome dataset GeneSigDB Published Gene Signatures

Study: PMID:19695104
Link: http://genesigdb.org/genesigdb/signaturedetail.jsp?signatureId=19695104-AF1-4
Set type: PubMedID
Association: gene-PubMedID associations by PubMedID of publication reporting gene signature
Measurement: association by data aggregation

Genes (25):
- ATR (ATR checkpoint kinase)
- CCNA1 (cyclin A1)
- CCND1 (cyclin D1)
- CCNE1 (cyclin E1)
- CDC25A (cell division cycle 25A)
- CDK1 (cyclin dependent kinase 1)
- CDK2 (cyclin dependent kinase 2)
- CDK4 (cyclin dependent kinase 4)
- CDK6 (cyclin dependent kinase 6)
- CDKN1A (cyclin dependent kinase inhibitor 1A)
- CDKN1B (cyclin dependent kinase inhibitor 1B)
- CDKN2A (cyclin dependent kinase inhibitor 2A)
- CDKN2B (cyclin dependent kinase inhibitor 2B)
- DHFR (dihydrofolate reductase)
- ELAC1 (elaC ribonuclease Z 1)
- GSK3B (glycogen synthase kinase 3 beta)
- HDAC9 (histone deacetylase 9)
- MTTP (microsomal triglyceride transfer protein)
- NECAB3 (N-terminal EF-hand calcium binding protein 3)
- RB1 (RB transcriptional corepressor 1)
- SKP2 (S-phase kinase associated protein 2)
- SMAD3 (SMAD family member 3)
- TFDP1 (transcription factor Dp-1)
- TGFB1 (transforming growth factor beta 1)
- TP53 (tumor protein p53)
